granulocyte chemotaxis
Homo sapiens, Gene Ontology annotations

The movement of a granulocyte in response to an external stimulus.

Identifier: GO:0071621
Parent terms: is a leukocyte chemotaxis; is a granulocyte migration
Child terms with annotated genes: basophil chemotaxis (1); neutrophil chemotaxis (46); eosinophil chemotaxis (20)
Aspect: biological process
Evidence codes: IDA direct assay; IEA electronic annotation; IMP mutant phenotype

Genes annotated directly (5):
- IL17RC (interleukin 17 receptor C): involved in, IEA
- ANXA1 (annexin A1): involved in, IDA PMID:15187149
- ADGRE2 (adhesion G protein-coupled receptor E2): involved in, IMP PMID:17928360
- CCL3 (C-C motif chemokine ligand 3): involved in, IDA PMID:10706735
- IL17RA (interleukin 17 receptor A): involved in, IEA

Further genes annotated to more specific terms (64):
BSG, CCL1, CCL11, CCL13, CCL16, CCL19, CCL2, CCL21, CCL22, CCL24, CCL25, CCL26, CCL27, CCL28, CCL4, CCL4L1, CCL5, CCL7, CCL8, CD300H, CKLF, CX3CL1, CXADR, CXCL10, CXCL13,
CXCL17, CXCL3, CXCL5, CXCL6, CXCL8, CXCL9, CXCR1, CXCR2, DPEP1, EDN2, EDN3, GBF1, GPR35, ITGB2, JAML, LGALS3, PDE4B, PF4, PF4V1, PIK3CA, PIK3CD, PIK3CG, PIKFYVE, PIP5K1C, PLA2G1B,
PPBP, PPIA, PPIB, S100A12, S100A8, S100A9, SAA1, SCG2, SRP54, SYK, TGFB2, TREM1, VEGFA, XCL1
